Organism: Homo sapiens
Source: Gene Ontology annotations
Aspect: cellular component
Evidence codes: IBA biological aspect of ancestor; IDA direct assay; IEA electronic annotation

Genes annotated directly (3):
- FOXH1 (forkhead box H1): part of, IDA PMID:9389648; IBA; IEA
- SMAD2 (SMAD family member 2): part of, IDA PMID:9389648
- SMAD4 (SMAD family member 4): part of, IDA PMID:9389648

GO term: activin responsive factor complex
A transcriptionally active complex that binds to an activin response element (ARE) in the promoter of target genes, and is composed of two SMAD2 proteins, one SMAD4 protein and a Forkhead activin signal transducer (FAST) transcription factor.
Identifier: GO:0032444
Synonyms: ARF complex
Parent terms: is a RNA polymerase II transcription regulator complex
